microRNA set: Eya3
Species: Mus musculus
Database: miEAA, miRTarBase mature

microRNAs (2):
mmu-miR-124-3p, mmu-miR-181a-5p
